# ABalapaaaap

Organism: Caenorhabditis elegans
Source: Alliance of Genome Resources curated wild-type expression

embryonic cell

Genes expressed here (2):
- egl-18 (Putative transcription factor egl-18): (Nematoda Life Stage, in situ reporter) PMID:11532911
- elt-6 (Transcription factor elt-6): (Nematoda Life Stage, in situ reporter) PMID:11532911

Identifier: WBbt:0006726
Parent terms: is a apoptotic cell; is a embryonic cell
